# midbrain marginal layer

Organism: Mus musculus
Source: Alliance of Genome Resources curated wild-type expression
Aspect: anatomical structure

Genes expressed here (71):
- Add2 (adducin 2): (TS23, RNA in situ) PMID:21267068
- Atp1a3 (ATPase, Na+/K+ transporting, alpha 3 polypeptide): (TS17, RNA in situ) PMID:8203495
- Atp1b1 (ATPase, Na+/K+ transporting, beta 1 polypeptide): (TS23, RNA in situ) PMID:21267068
- Atp6v1b1 (ATPase, H+ transporting, lysosomal V1 subunit B1): (TS23, RNA in situ) PMID:21267068
- Bmerb1 (bMERB domain containing 1): (TS23, RNA in situ) PMID:21267068
- Btbd3 (BTB domain containing 3): (TS23, RNA in situ) PMID:21267068
- Ca11 (carbonic anhydrase 11): (TS23, RNA in situ) PMID:21267068
- Calb1 (calbindin 1): (TS23, RNA in situ) PMID:21267068
- Ccl2 (C-C motif chemokine ligand 2): (TS23, RNA in situ) PMID:21267068
- Chrna3 (cholinergic receptor, nicotinic, alpha polypeptide 3): (TS23, RNA in situ) PMID:21267068
- Clcn7 (chloride channel, voltage-sensitive 7): (TS23, RNA in situ) PMID:21267068
- Ctxn1 (cortexin 1): (TS23, RNA in situ) PMID:21267068
- D16Ertd472e (DNA segment, Chr 16, ERATO Doi 472, expressed): (TS23, RNA in situ) PMID:21267068
- Dennd6b (DENN domain containing 6B): (TS23, RNA in situ) PMID:21267068
- Dhcr24 (24-dehydrocholesterol reductase): (TS23, RNA in situ) PMID:21267068
- Dnajb5 (DnaJ heat shock protein family (Hsp40) member B5): (TS23, RNA in situ) PMID:21267068
- Dnajc6 (DnaJ heat shock protein family (Hsp40) member C6): (TS23, RNA in situ) PMID:21267068
- Dynll2 (dynein light chain LC8-type 2): (TS23, RNA in situ) PMID:21267068
- Ephb1 (Eph receptor B1): (TS23, RNA in situ) PMID:21267068
- Evx2 (even-skipped homeobox 2): (TS19, RNA in situ) PMID:7579515
- Fibcd1 (fibrinogen C domain containing 1): (TS23, RNA in situ) PMID:21267068
- Fzd1 (frizzled class receptor 1): (TS20, RNA in situ) PMID:17582687
- Fzd10 (frizzled class receptor 10): (TS20, RNA in situ) PMID:17582687
- Fzd2 (frizzled class receptor 2): (TS20, RNA in situ) PMID:17582687
- Fzd3 (frizzled class receptor 3): (TS17, RNA in situ) PMID:17582687; (TS20, RNA in situ) PMID:17582687
- Fzd6 (frizzled class receptor 6): (TS17, RNA in situ) PMID:17582687
- Gap43 (growth associated protein 43): (TS18, RNA in situ) PMID:12106019; (TS19, immunohistochemistry) PMID:8078103; 3 more
- Gba2 (glucosidase beta 2): (TS23, RNA in situ) PMID:21267068
- Gnao1 (guanine nucleotide binding protein, alpha O): (TS19, immunohistochemistry) PMID:8078103
- Gpc1 (glypican 1): (TS23, RNA in situ) PMID:21267068
- H1f3 (H1.3 linker histone, cluster member): (TS23, RNA in situ) PMID:21267068
- Jag1 (jagged 1): (TS23, RNA in situ) PMID:9108364
- Kbtbd4 (kelch repeat and BTB (POZ) domain containing 4): (TS23, RNA in situ) PMID:21267068
- Kiz (kizuna centrosomal protein): (TS23, RNA in situ) PMID:21267068
- Lpar2 (lysophosphatidic acid receptor 2): (TS23, RNA in situ) PMID:21267068
- Lrrn1 (leucine rich repeat protein 1, neuronal): (TS23, RNA in situ) PMID:21267068
- Lrrtm1 (leucine rich repeat transmembrane neuronal 1): (TS23, RNA in situ) PMID:21267068
- Lypd1 (Ly6/Plaur domain containing 1): (TS23, RNA in situ) PMID:21267068
- Map3k12 (mitogen-activated protein kinase kinase kinase 12): (TS18, immunohistochemistry) PMID:15749080
- Mir678 (microRNA 678): (TS23, RNA in situ) PMID:21267068
- Mmd2 (monocyte to macrophage differentiation-associated 2): (TS23, RNA in situ) PMID:21267068
- Mpdz (multiple PDZ domain crumbs cell polarity complex component): (TS23, RNA in situ) PMID:21267068
- Myo10 (myosin X): (TS23, RNA in situ) PMID:21267068
- Nefl (neurofilament, light polypeptide): (TS23, RNA in situ) PMID:21267068
- Nr6a1 (nuclear receptor subfamily 6, group A, member 1): (TS17, RNA in situ) PMID:9323461
- Nyap1 (neuronal tyrosine-phosphorylated phosphoinositide 3-kinase adaptor 1): (TS23, RNA in situ) PMID:21267068
- Onecut1 (one cut domain, family member 1): (TS23, RNA in situ) PMID:21267068
- Oprl1 (opioid receptor-like 1): (TS23, RNA in situ) PMID:21267068
- Otx2 (orthodenticle homeobox 2): (TS23, RNA in situ) PMID:21267068
- P2rx3 (purinergic receptor P2X, ligand-gated ion channel, 3): (TS19, immunohistochemistry) PMID:12351197; (TS22, immunohistochemistry) PMID:12351197; 1 more
- Pex5 (peroxisomal biogenesis factor 5): (TS23, RNA in situ) PMID:21267068
- Pfas (phosphoribosylformylglycinamidine synthase (FGAR amidotransferase)): (TS23, RNA in situ) PMID:21267068
- Pitx2 (paired-like homeodomain transcription factor 2): (TS17, immunohistochemistry) PMID:12453462
- Pitx3 (paired-like homeodomain transcription factor 3): (TS19, RNA in situ) PMID:9371841
- Pla2g5 (phospholipase A2, group V): (TS23, RNA in situ) PMID:21267068
- Ptpn12 (protein tyrosine phosphatase, non-receptor type 12): (TS20, RNA in situ) PMID:17070019
- Rgmb (repulsive guidance molecule family member B): (TS22, RNA in situ) PMID:14985445
- Ryk (receptor-like tyrosine kinase): (TS19, RNA in situ) PMID:23517308; (TS22, RNA in situ) PMID:23517308
- Sall1 (spalt like transcription factor 1): (TS23, RNA in situ) PMID:21267068
- Scg3 (secretogranin III): (TS23, RNA in situ) PMID:21267068
- Scrn1 (secernin 1): (TS23, RNA in situ) PMID:21267068
- Snca (synuclein, alpha): (TS17, immunohistochemistry) PMID:19885730; (TS22, immunohistochemistry) PMID:19885730; 1 more
- Snurf (SNRPN upstream reading frame): (TS23, RNA in situ) PMID:21267068
- Syt1 (synaptotagmin I): (TS23, RNA in situ) PMID:21267068
- Syt13 (synaptotagmin XIII): (TS23, RNA in situ) PMID:21267068
- Tcf7l2 (transcription factor 7 like 2, T cell specific, HMG box): (TS21, RNA in situ) PMID:9784592
- Th (tyrosine hydroxylase): (TS26, immunohistochemistry) PMID:23517308; (TS19, immunohistochemistry) PMID:30146491; 6 more
- Washc5 (WASH complex subunit 5): (TS23, RNA in situ) PMID:21267068
- Wnt5a (WNT family member 5A): (TS19, immunohistochemistry) PMID:23324743
- Zcchc12 (zinc finger, CCHC domain containing 12): (TS23, RNA in situ) PMID:21267068
- Zcchc18 (zinc finger, CCHC domain containing 18): (TS23, RNA in situ) PMID:21267068

Identifier: EMAPA:16978
Parent terms: part of midbrain lateral wall
